Gene list: narrow palate
Species: Homo sapiens
Database: Harmonizome dataset HPO Gene-Disease Associations
Description: Width of the palate more than 2 SD below the mean (objective) or apparently decreased palatal width (subjective). (Human Phenotype Ontology, HP_0000189)
Link: http://compbio.charite.de/hpoweb/showterm?id=HP:0000189
Set type: phenotype
Association: gene-phenotype associations by mapping disease genes to disease phenotypes
Measurement: association by data aggregation

Genes (26):
CCBE1 CPT2 WNT5A SMS ASXL1 TWIST1 VPS13B CTSK CREBBP EP300 WNT7A RARS2 RUNX2 FBN1 TRPS1 DPM1 MEGF8 MED12 SKI NSD1 RPS6KA3 ADAMTS10 RAB18 HERC2 KANSL1
FGFR2
